Organism: Mus musculus
Source: CellMarker 2.0
Tissue: Central nervous system
Condition: normal

Marker genes (1):
- Ermn (ermin, ERM-like protein): experiment (PMID 35051311)

Cell type: Oligodendrocyte, Central nervous system
Cell Ontology: CL:0000128
Papers: A spatial and cellular distribution of rabies virus infection in the mouse brain revealed by fMOST and single-cell RNA sequencing. Clinical and translational medicine 2022 (PMID 35051311)
